PFOCR Pathways 2023
Organism: Homo sapiens
Source: Enrichr
Each entry lists genes read from a pathway figure of a published paper.

## PMC6705574 F8
Genes: LATS2, ACTB, LATS1, GSK3B, APC, MST1, LPA

## PMC6708273 F6
Genes: MYC, PAX6, GRB2, PDK1, MTOR, NKX6-1, MAFA

## PMC6710477 F1
Genes: LSG1, EFL1, DNAJC21, DRG1, NMD3, SBDS

## PMC6710771 F1
Genes: SRC, GSK3B, RPE, BCL2, BAX

## PMC6711114 F1
Genes: DCTD, TK1, DCK, TK2, CDA

## PMC1754372 F2
Genes: IL1B, IL10, IL6, APC, IFNG, ICAM1

## PMC6711563 F3
Genes: SHH, SMO, SOX9, MTOR, ABCC1

## PMC6712457 F1
Genes: EGF, BAD, PTEN, PDK1, MTOR, EGFR, PDK2

## PMC6712457 F3
Genes: EGF, BAD, PTEN, PDK1, MTOR, PDK2

## PMC6712508 F6
Genes: TNC, TLR7, ICAM1, LDLR, TLR3

## PMC6712623 F13
Genes: TGFB1, SMAD3, SMAD2, SMAD4, SMAD7

## PMC6712945 F5
Genes: CSF1R, CCR2, NPS, TLR8, TLR7

## PMC5755497 F8a
Genes: VEGFC, VEGFD, GRB2, VEGFA, PGF, VEGFB

## PMC6714138 F8
Genes: TGFB1, NQO1, SMAD3, CAT, KEAP1, BCL2, GCLM

## PMC6714585 F1
Genes: SHH, SMO, MYC, SUFU, PTCH1, GLI2, GLI1, GLI3

## PMC6714585 F21
Genes: SHH, SMO, SUFU, PTCH1, GLI2, GLI1

## PMC6714586 F1
Genes: NRP1, WNT11, CAD, CCND1, WNT1

## PMC4718713 F4
Genes: AR, RELA, SRC, EZH2, RELB

## PMC5751344 F3
Genes: NRP1, GSK3B, APC, MMP2, HRAS

## PMC5371797 F2a
Genes: MAVS, TBK1, STAT2, STAT3, IRF3, TYR, CS

## PMC7935792 F2
Genes: CD86, CD40, IL21, CD4, CD80, CD28

## PMC7290982 F1
Genes: APC, KLHL27, CD28, MICA, MICB

## PMC6720817 F3
Genes: SRC, GSK3B, BAD, BAX, EGFR

## PMC6721055 F1
Genes: SUMO2, SUMO1, SUMO4, SUMO3, SAE1, CS

## PMC6721072 F2
Genes: INSR, TRPC4, TRPC3, PLCG1, ORAI1

## PMC6721072 F5
Genes: STIM1, TRPC3, TRPV4, TRPC1, ORAI1, TRPV1, IGF2, PLCB2

## PMC6721308 F2
Genes: APP, RTN4, ADAM17, PSEN2, BACE1

## PMC6721448 F3
Genes: CDK4, HGF, NF1, BRAF, MTOR, EGFR

## PMC6721501 F2
Genes: EGF, GSK3B, SMAD4, SMO, MTOR, GLI1, EGFR

## PMC6721552 F3
Genes: NF1, PTEN, TSC2, TSC1, MTOR

## PMC6721562 F3
Genes: VHL, PTEN, FBP1, MTOR, HK2

## PMC6721565 F1
Genes: RNF43, GSK3B, APC, LRP6, LRP5, LGR6, LGR5, LGR4

## PMC6721565 F3
Genes: RNF43, APC, LRP6, BRAF, KRAS, DKK1

## PMC6721652 F3
Genes: WNT10B, APC, WNT5A, LRP6, WNT1, WNT2

## PMC6721652 F4
Genes: PORCN, APC, TNKS, LRP6, SOST, DKK1

## PMC6721659 F3
Genes: SRC, STAT3, RAC1, PLG, VTN

## PMC6721756 F7
Genes: STAT1, STAT2, IRF9, TYK2, JAK1

## PMC6721815 F2
Genes: NRAS, USP28, NF1, BRAF, GRB2

## PMC6721815 F3
Genes: USP28, ERBB3, TFEB, MITF, BRAF, GRB2, SOX10, EGFR

## PMC6721829 F2
Genes: NOTCH1, MMP2, STAT3, PTEN, MTOR

